Organism: Mus musculus
Source: DoRothEA, low-confidence levels D and E
Confidence scale: A (highest, curated) to E (lowest, predicted from motifs or co-expression)

Confidence D, positive mode of regulation (28):
Dhrs2 Ndrg1 Errfi1 Afp Alb A2m Apob Fndc3b Insig2 Prpf31 Ell2 Hnrnph1 Mdm2 Peg3 Tfpi Hnrnpc Rps6ka3 Acsl4 Fn1 Fgl1 Fgg Fga Rbm39 Eml4 Gpc3
Hnmt Trf Hlf

Transcription factor: Mbd4 (methyl-CpG binding domain protein 4)
